BL2156 (USP34)
Homo sapiens, Harmonizome dataset NURSA Protein Complexes

Set type: protein complex
Association: protein-protein complex associations by identification of protein in complex recovered using IP-MS
Measurement: protein complex by immuno-precipitation followed by mass spectrometry

Genes (157):
ACACA, ACTB, ACTC1, AHSA1, AKAP8L, ANLN, ARHGEF2, C4B, CBLB, CBR1, CCAR1, CCAR2, CCT2, CCT3, CCT4, CCT6A, CDC5L, CDK9, CNOT1, CPSF7, DCD, DDB1, DDX17, DDX39A, DDX3Y,
DDX46, DDX5, DDX52, DHX15, DHX9, DIAPH3, DMAP1, DNAJA1, DPP9, DSP, EEF1A1, EEF1A2, EXOSC6, EXOSC9, FEN1, FHL2, FIP1L1, GAPDH, GTF2I, GTF2IRD1, GTF3C5, H1-3, HCFC1, HEXIM1, HLTF,
HNRNPK, HNRNPU, HSPA1B, HSPA5, HSPA6, HSPA8, HSPB1, HSPD1, IARS1, INTS1, KAT14, KHDRBS1, KIF23, KIFC1, LARP7, LMNA, LRRFIP2, LUC7L3, MAGED2, MATR3, MEF2D, MKI67, MTA2, MYH9, NDRG1,
NEK9, NONO, NRF1, NUMA1, NUP153, PARP1, PCBP1, PCBP2, PCMT1, PLOD3, PNO1, POLR1C, PRPF19, PRPF4, PTBP1, PUF60, RAB33B, RACGAP1, RAD51AP1, RANGAP1, RBBP4, RBBP5, RBM10, RBM14, RBM25,
RBM39, RFC2, RFC3, RFC4, RIF1, RPL29, RPL7, RPL7A, RPL8, RPLP0, RPRD2, RPS3A, RPS6, RRM2, RRN3, RUVBL1, RUVBL2, SBSN, SCAF11, SCAF4, SEC13, SEPTIN2, SEPTIN7, SEPTIN9, SF3B3,
SFPQ, SLTM, SMARCC2, SPTAN1, SPTBN1, TAF10, TAF5L, TAF6, TAF9, TARDBP, TBL1XR1, TCOF1, TMPO, TOP2A, TOP2B, TPR, TPX2, TRIM28, TRIP13, TRRAP, TUBA1B, TUBA3E, TUBB, TUBB4B, TUBB6,
UBAC1, VIM, VPS52, WDR5, YEATS2, YY1, ZC3H18
